calcium ion binding involved in regulation of presynaptic cytosolic calcium ion concentration
Sus scrofa, Gene Ontology annotations

The directed change of presynaptic cytosolic free calcium ion concentration in the cytosol via the reversible binding of calcium ions to calcium-binding proteins in the cytosol thereby modulating the spatial and temporal dynamics of changes in presynaptic cytosolic calcium concentrations.

Identifier: GO:0099534
Synonyms: calcium ion binding involved in regulation of presynaptic cytosolic calcium levels; presynaptic calcium ion buffering; regulation of presynaptic cytosolic calcium ion concentration by calcium ion buffering
Parent terms: is a calcium ion binding
Aspect: molecular function
Evidence codes: IEA electronic annotation

Genes annotated directly (1):
- CALB2 (calbindin 2): enables, IEA
